Organism: Homo sapiens
Source: Enrichr library Reactome Pathways 2024
Set type: genes taking part in a curated pathway
Resource: https://reactome.org/download-data

Genes (11):
AP1B1, AP1G1, AP1M1, AP1M2, AP1S1, AP1S2, AP1S3, B2M, HLA-A, PACS1, S100B

Set: Nef Mediated Downregulation Of MHC Class I Complex Cell Surface Expression
